peptic ulcer disease
Homo sapiens, Harmonizome dataset GWASdb SNP-Disease Associations

Link: http://jjwanglab.org/gwasdb/gwasdb2/gwasdb2/go_trait/DOID:750
Set type: disease
Association: gene-disease associations by manual GWAS curation
Measurement: genetic association by data aggregation from genome-wide association and other genetic association studies

Genes (27):
PSCA LY6K EYS LOC100288181 LY6D SDR9C7 JAZF1 TBC1D26 ATE1 SND1 ISM1 WDFY3 COL4A2 ARC PEX5L TLE4 PRMT7 SMAD1 NIPA1 RIMBP2 PCM1 DLGAP1 LOC643339 LOC100505498 DSCAM
MTDH MLLT3
